Organism: Homo sapiens
Source: miEAA, miRWalk GO mature

microRNAs (17):
hsa-miR-1-3p, hsa-miR-100-5p, hsa-miR-101-5p, hsa-miR-122-5p, hsa-miR-1229-3p, hsa-miR-124-3p, hsa-miR-132-3p, hsa-miR-16-5p, hsa-miR-17-5p, hsa-miR-22-3p, hsa-miR-26b-5p, hsa-miR-320a-3p, hsa-miR-335-5p, hsa-miR-33a-5p, hsa-miR-342-3p, hsa-miR-34a-5p, hsa-miR-615-3p

microRNA set: GO0033152 immunoglobulin v d j recombination
